TPPP3 (Homo sapiens): relations recorded in curated interaction databases

TPPP3 interacts with ARFGAP3 (BioGRID) [PMID 26344197]; GOT1 (BioGRID) [PMID 33961781]; H2BC21 (IntAct/BioGRID) [PMID 30021884]; PPP2R2B (BioGRID) [PMID 33961781]; ZC3HC1 (BioGRID) [PMID 33961781].